Phenotype: body wall muscle contraction abnormal
Species: Caenorhabditis elegans
Database: WormBase phenotype annotations
Description: Initiation, strength, extent or cessation of body wall muscle activity that results in the shortening of the muscle, is aberrant compared to control animals.
Identifier: WBPhenotype:0000153
Synonyms: body wall contraction variant
Parent terms: is a body behavior variant; is a muscle system physiology variant

Genes whose perturbation gives this phenotype (13):
- dbn-1 (DreBriN 1/DreBriN-like (where Drebrin is from Developmentally REgulated BRaIN protein) family homolog): (allele) WBPaper00046990; (RNAi) WBPaper00046990
- egl-30 (Guanine nucleotide-binding protein subunit alpha): (allele) WBPaper00002305
- snb-1 (Synaptobrevin-1): (allele) WBPaper00032190
- sup-10 (Putative potassium channel regulatory protein sup-10): (allele) WBPaper00002305
- sup-9 (Two pore potassium channel protein sup-9): (allele) WBPaper00002305
- unc-103 (Cyclic nucleotide-binding domain-containing protein;Potassium voltage-gated channel unc-103): (allele) WBPaper00002305
- unc-11 (Phosphatidylinositol-binding clathrin assembly protein unc-11): (allele) WBPaper00032190
- unc-13 (Phorbol ester/diacylglycerol-binding protein unc-13;Protein kinase C): (allele) WBPaper00032190
- unc-26 (Synaptojanin): (allele) WBPaper00032190
- unc-43 (Calcium/calmodulin-dependent protein kinase II association-domain domain-containing protein;Calcium/calmodulin-dependent protein kinase type II): (allele) WBPaper00002305
- unc-47 (Vesicular GABA transporter): (allele) WBPaper00032190
- unc-49 (Gamma-aminobutyric acid receptor subunit beta;Neur_chan_memb domain-containing protein;Neurotransmitter-gated ion-channel ligand-binding domain-containing protein;Neurotransmitter-gated ion-channel transmembrane domain-containing protein;uncharacterized protein): (allele) WBPaper00032190
- unc-93 (Putative potassium channel regulatory protein unc-93): (allele) WBPaper00002305
